KDM4B
Homo sapiens, Harmonizome dataset Pathway Commons Protein-Protein Interactions

lysine (K)-specific demethylase 4B.  (NCBI Entrez Gene Database, 23030)

Link: http://www.ncbi.nlm.nih.gov/gene/23030
Set type: interacting protein
Association: protein-protein associations from low-throughput or high-throughput protein-protein interaction data
Measurement: association by data aggregation

Genes (16):
- RBBP5 (RB binding protein 5, histone lysine methyltransferase complex subunit)
- HSP90B1 (heat shock protein 90 beta family member 1)
- HSPA4 (heat shock protein family A (Hsp70) member 4)
- HNRNPU (heterogeneous nuclear ribonucleoprotein U)
- UBC (ubiquitin C)
- H3C2 (H3 clustered histone 2)
- ASH2L (ASH2 like, histone lysine methyltransferase complex subunit)
- MED10 (mediator complex subunit 10)
- H3C15 (H3 clustered histone 15)
- H3-5 (H3.5 histone)
- ESR1 (estrogen receptor 1)
- SMU1 (SMU1 DNA replication regulator and spliceosomal factor)
- H4C6 (H4 clustered histone 6)
- KMT2D (lysine methyltransferase 2D)
- KMT2C (lysine methyltransferase 2C)
- WDR5 (WD repeat domain 5)
